# BLH3 (AT1G75410)

Organism: Arabidopsis thaliana
Source: AGRIS AtRegNet

Confirmed direct targets, PMID 25533953 (1):
- C4H (cinnamate-4-hydroxylase)

Unconfirmed direct targets, PMID 23825216 (1):
- HAK5 (high affinity K+ transporter 5)
